Small epiphyses
Homo sapiens, Enrichr library DisGeNET

Set type: genes associated with a disease
Resource: https://www.disgenet.org

Genes (12):
- COMP (cartilage oligomeric matrix protein)
- MMP13 (matrix metallopeptidase 13)
- COL9A1 (collagen type IX alpha 1 chain)
- MATN3 (matrilin 3)
- COL9A3 (collagen type IX alpha 3 chain)
- COL9A2 (collagen type IX alpha 2 chain)
- KIF22 (kinesin family member 22)
- EIF2AK3 (eukaryotic translation initiation factor 2 alpha kinase 3)
- CHST3 (carbohydrate sulfotransferase 3)
- RSPRY1 (ring finger and SPRY domain containing 1)
- RMRP (RNA component of mitochondrial RNA processing endoribonuclease)
- NANS (N-acetylneuraminate synthase)
